SMOC1 (Homo sapiens): relations recorded in curated interaction databases

SMOC1 interacts with AFF4 (BioGRID) [PMID 33961781]; CISD3 (IntAct/BioGRID) [PMID 28514442]; CORO1C (BioGRID) [PMID 22863883]; CTH (BioGRID) [PMID 33961781]; CYSRT1 (IntAct/BioGRID) [PMID 32296183]; DCAF16 (BioGRID) [PMID 33961781]; DEFA1 (IntAct/BioGRID) [PMID 28514442, 33961781]; DEFA1B (IntAct/BioGRID) [PMID 28514442, 33961781]; DKK3 (IntAct/BioGRID) [PMID 28514442, 33961781]; DNAJB11 (BioGRID) [PMID 22863883]; EPHA7 (IntAct/BioGRID) [PMID 28514442, 33961781]; ESR2 (BioGRID) [PMID 29509190]; FBLN5 (BioGRID) [PMID 33961781]; FEM1B (BioGRID) [PMID 33961781]; GINM1 (IntAct/BioGRID) [PMID 26186194, 28514442, 33961781]; HNRNPH1 (BioGRID) [PMID 26760575]; HSP90AA4P (IntAct) [PMID 28514442]; IGFBP1 (IntAct/BioGRID) [PMID 28514442]; ITGA9 (IntAct/BioGRID) [PMID 28514442]; KRTAP1-1 (IntAct/BioGRID) [PMID 32296183]; KRTAP10-3 (BioGRID) [PMID 25416956]; KRTAP10-8 (IntAct/BioGRID) [PMID 25416956]; LRP1 (IntAct/BioGRID) [PMID 28514442]; MLLT3 (BioGRID) [PMID 33961781]; NAF1 (IntAct/BioGRID) [PMID 28514442, 33961781].
SMOC1 interacts with NME2 (IntAct/BioGRID) [PMID 28514442]; NOTCH2 (BioGRID) [PMID 33961781]; NOTCH2NLA (IntAct/BioGRID) [PMID 25416956, 31515488]; NR4A3 (IntAct/BioGRID) [PMID 32296183]; PAPSS1 (BioGRID) [PMID 33961781]; PATE1 (BioGRID) [PMID 33961781]; PHKA1 (BioGRID) [PMID 28514442]; PNN (IntAct/BioGRID) [PMID 28514442]; PON2 (IntAct/BioGRID) [PMID 26186194, 28514442]; PRSS21 (BioGRID) [PMID 33961781]; RAF1 (BioGRID) [PMID 36244648]; RETNLB (BioGRID) [PMID 33961781]; RNPS1 (BioGRID) [PMID 33961781]; SLURP1 (BioGRID) [PMID 33961781]; ST14 (BioGRID) [PMID 33961781]; TAFAZZIN (IntAct/BioGRID) [PMID 26186194, 28514442]; TCAF2 (BioGRID) [PMID 33961781]; TCF4 (IntAct/BioGRID) [PMID 25416956]; TCTN1 (IntAct/BioGRID) [PMID 28514442]; TGOLN2 (BioGRID) [PMID 35696571]; TMED7 (BioGRID) [PMID 33961781]; TNC (BioGRID) [PMID 21349332]; TNFSF8 (IntAct/BioGRID) [PMID 28514442]; TNIP1 (IntAct/BioGRID) [PMID 30561431]; TNIP2 (IntAct/BioGRID) [PMID 30561431].
SMOC1 interacts with TRIM25 (BioGRID) [PMID 29117863]; TRMU (BioGRID) [PMID 33961781]; UBR2 (IntAct/BioGRID) [PMID 28514442, 33961781]; VGLL3 (IntAct/BioGRID) [PMID 32296183].